Small Stomach MP:0002691
Mus musculus, Enrichr library MGI Mammalian Phenotype Level 4 2024

Set type: genes associated with a phenotype
Resource: http://www.informatics.jax.org/

Genes (22):
Cckbr, Chuk, Dagla, Ercc5, Fgf10, Fgfr2, Fut1, Gnptab, Hes1, Keap1, Lama3, Lhcgr, Neurog3, Nfkb2, Pabir2, Pepd, Rdh10, Sgta, Shh, Sox11, Tns3, Ulk4
